GO term: bacterial-type flagellum hook
Species: Escherichia coli K-12
Database: Gene Ontology annotations
Description: The portion of the bacterial-type flagellum that connects the filament to the basal body.
Identifier: GO:0009424
Synonyms: flagellar hook; flagellin-based flagellum hook
Parent terms: is a cellular anatomical structure; part of bacterial-type flagellum
Aspect: cellular component
Evidence codes: IBA biological aspect of ancestor; IEA electronic annotation; IMP mutant phenotype

Genes annotated directly (5):
- flgE (flagellar hook protein FlgE): is active in, IBA | located in, IMP PMID:338588; IMP PMID:6374380
- fliD (flagellar filament capping protein): located in, IEA
- flgL (flagellar hook-filament junction protein 2): located in, IEA
- flgK (flagellar hook-filament junction protein 1): located in, IEA
- fliK (flagellar hook-length control protein): is active in, IBA | located in, IMP PMID:16949608; IEA
